Hypoparathyroidism-sensorineural deafness-renal disease syndrome ORPHA:2237
Homo sapiens, Enrichr library Orphanet Augmented 2021

Set type: genes associated with a disease
Resource: http://www.orphadata.org/

Genes (101):
- ANO9 (anoctamin 9)
- ANTXRLP1 (ANTXR like pseudogene 1)
- AQP3 (aquaporin 3 (Gill blood group))
- BATF (basic leucine zipper ATF-like transcription factor)
- BCL11B (BCL11 transcription factor B)
- CD2 (CD2 molecule)
- CD247 (CD247 molecule)
- CD28 (CD28 molecule)
- CD3D (CD3 delta subunit of T-cell receptor complex)
- CD3E (CD3 epsilon subunit of T-cell receptor complex)
- CD3G (CD3 gamma subunit of T-cell receptor complex)
- CD40LG (CD40 ligand)
- CD5 (CD5 molecule)
- CD7 (CD7 molecule)
- CD8A (CD8 subunit alpha)
- CD8B (CD8 subunit beta)
- CD96 (CD96 molecule)
- CISH (cytokine inducible SH2 containing protein)
- CLIC3 (CLIC family member 3)
- CYP4F22 (cytochrome P450 family 4 subfamily F member 22)
- DENND2D (DENN domain containing 2D)
- EDARADD (EDAR associated via death domain)
- EOMES (eomesodermin)
- ERP27 (endoplasmic reticulum protein 27)
- FAM110A (family with sequence similarity 110 member A)
- FCMR (Fc mu receptor)
- FGFBP2 (fibroblast growth factor binding protein 2)
- FOXP3 (forkhead box P3)
- FTH1P22 (ferritin heavy chain 1 pseudogene 22)
- GATA3 (GATA binding protein 3)
- GZMA (granzyme A)
- GZMH (granzyme H)
- GZMK (granzyme K)
- GZMM (granzyme M)
- ICOS (inducible T cell costimulator)
- IL2RB (interleukin 2 receptor subunit beta)
- KIR3DL2 (killer cell immunoglobulin like receptor, three Ig domains and long cytoplasmic tail 2)
- KLHDC7B (kelch domain containing 7B)
- KRT1 (keratin 1)
- KRT72 (keratin 72)
- KRT73 (keratin 73)
- LCK (LCK proto-oncogene, Src family tyrosine kinase)
- LYPD3 (LY6/PLAUR domain containing 3)
- MPZL3 (myelin protein zero like 3)
- ORAI1 (ORAI calcium release-activated calcium modulator 1)
- P2RY10 (P2Y receptor family member 10)
- PCED1B (PC-esterase domain containing 1B)
- PRKCH (protein kinase C eta)
- PRKD2 (protein kinase D2)
- SH2D1A (SH2 domain containing 1A)
- SH2D2A (SH2 domain containing 2A)
- SIRPG (signal regulatory protein gamma)
- SKAP1 (src kinase associated phosphoprotein 1)
- SYTL1 (synaptotagmin like 1)
- TBX21 (T-box transcription factor 21)
- TC2N (tandem C2 domains, nuclear)
- TCF7 (transcription factor 7)
- TNFRSF18 (TNF receptor superfamily member 18)
- TNFRSF25 (TNF receptor superfamily member 25)
- TRAT1 (T cell receptor associated transmembrane adaptor 1)
- TRAV10 (T cell receptor alpha variable 10)
- TRAV14DV4 (T cell receptor alpha variable 14/delta variable 4)
- TRAV16 (T cell receptor alpha variable 16)
- TRAV17 (T cell receptor alpha variable 17)
- TRAV19 (T cell receptor alpha variable 19)
- TRAV2 (T cell receptor alpha variable 2)
- TRAV20 (T cell receptor alpha variable 20)
- TRAV21 (T cell receptor alpha variable 21)
- TRAV22 (T cell receptor alpha variable 22)
- TRAV23DV6 (T cell receptor alpha variable 23/delta variable 6)
- TRAV24 (T cell receptor alpha variable 24)
- TRAV25 (T cell receptor alpha variable 25)
- TRAV27 (T cell receptor alpha variable 27)
- TRAV29DV5 (T cell receptor alpha variable 29/delta variable 5)
- TRAV3 (T cell receptor alpha variable 3)
- TRAV30 (T cell receptor alpha variable 30)
- TRAV35 (T cell receptor alpha variable 35)
- TRAV36DV7 (T cell receptor alpha variable 36/delta variable 7)
- TRAV39 (T cell receptor alpha variable 39)
- TRAV4 (T cell receptor alpha variable 4)
- TRAV41 (T cell receptor alpha variable 41)
- TRAV5 (T cell receptor alpha variable 5)
- TRAV6 (T cell receptor alpha variable 6)
- TRBC1 (T cell receptor beta constant 1)
- TRBC2 (T cell receptor beta constant 2)
- TRBV13 (T cell receptor beta variable 13)
- TRBV14 (T cell receptor beta variable 14)
- TRBV15 (T cell receptor beta variable 15)
- TRBV18 (T cell receptor beta variable 18)
- TRBV19 (T cell receptor beta variable 19)
- TRBV2 (T cell receptor beta variable 2)
- TRBV27 (T cell receptor beta variable 27)
- TRBV30 (T cell receptor beta variable 30)
- TRBV9 (T cell receptor beta variable 9)
- TRDV1 (T cell receptor delta variable 1)
- TRGV10 (T cell receptor gamma variable 10 (non-functional))
- TSEN54 (tRNA splicing endonuclease subunit 54)
- UBASH3A (ubiquitin associated and SH3 domain containing A)
- XCL2 (X-C motif chemokine ligand 2)
- ZAP70 (zeta chain of T cell receptor associated protein kinase 70)
- ZNF683 (zinc finger protein 683)
